Organism: Homo sapiens
Source: Gene Ontology annotations
Aspect: molecular function
Evidence codes: IBA biological aspect of ancestor; IEA electronic annotation

Genes annotated directly (3):
- STEAP3 (STEAP3 metalloreductase): enables, IBA
- STEAP2 (STEAP2 metalloreductase): enables, IBA; IEA
- STEAP4 (STEAP4 metalloreductase): enables, IBA; IEA

GO term: cupric reductase (NADH) activity
Catalysis of the reaction: 2 Cu2+ + NADH = 2 Cu+ + H+ + NAD+.
Identifier: GO:0008823
Parent terms: is a oxidoreductase activity, acting on metal ions, NAD or NADP as acceptor
